Gene set: p granule
Species: Homo sapiens
Database: Harmonizome dataset GO Cellular Component Annotations 2015
Description: A small cytoplasmic, non-membranous RNA/protein complex aggregates in the primordial germ cells of many higher eukaryotes. (Gene Ontology, GO_0043186)
Link: http://amigo.geneontology.org/amigo/term/GO:0043186
Set type: cellular component

Genes (14):
- ASZ1 (ankyrin repeat, SAM and basic leucine zipper domain containing 1)
- CARHSP1 (calcium regulated heat stable protein 1)
- DDX4 (DEAD-box helicase 4)
- HENMT1 (HEN methyltransferase 1)
- MAEL (maelstrom spermatogenic transposon silencer)
- PIWIL1 (piwi like RNA-mediated gene silencing 1)
- PIWIL2 (piwi like RNA-mediated gene silencing 2)
- PIWIL4 (piwi like RNA-mediated gene silencing 4)
- TDRD1 (tudor domain containing 1)
- TDRD5 (tudor domain containing 5)
- TDRD6 (tudor domain containing 6)
- TDRD7 (tudor domain containing 7)
- TDRD9 (tudor domain containing 9)
- TDRKH (tudor and KH domain containing)
